KEGG_SPHINGOLIPID_METABOLISM
Homo sapiens, MSigDB 2026.2.Hs, KEGG legacy pathways

Sphingolipid metabolism

Exact source: hsa00600

Members (39):
ACER1, ACER2, ACER3, ARSA, ASAH1, ASAH2, B4GALT6, CERK, DEGS1, DEGS2, ENPP7, GAL3ST1, GALC, GBA1, GLA, GLB1, KDSR, NEU1, NEU2, NEU3, NEU4, PLPP1, PLPP2, PLPP3, SGMS1,
SGMS2, SGPL1, SGPP1, SGPP2, SMPD1, SMPD2, SMPD3, SMPD4, SPHK1, SPHK2, SPTLC1, SPTLC2, UGCG, UGT8
